proton transmembrane transport
Rattus norvegicus, Gene Ontology annotations

The directed movement of a proton across a membrane.

Identifier: GO:1902600
Synonyms: hydrogen ion transmembrane transport; hydrogen transmembrane transport
Parent terms: is a monoatomic cation transmembrane transport
Child terms with annotated genes: energy coupled proton transmembrane transport, against electrochemical gradient (6); synaptic vesicle lumen acidification (20)
Aspect: biological process
Evidence codes: IBA biological aspect of ancestor; IDA direct assay; IEA electronic annotation; IMP mutant phenotype; ISO sequence orthology; ISS sequence or structural similarity; NAS non-traceable author statement

Genes annotated directly (25):
- Atp1a2 (ATPase Na+/K+ transporting subunit alpha 2): involved in, IMP PMID:12529322
- Atp5mc1 (ATP synthase membrane subunit c locus 1): involved in, IEA; ISS
- Atp6v0a4 (ATPase H+ transporting V0 subunit a4): acts upstream of or within, ISO | involved in, IEA; IBA; ISO
- Atp6v1b1 (ATPase H+ transporting V1 subunit B1): involved in, IEA; ISS; IBA; ISO
- Atp6v1b2 (ATPase H+ transporting V1 subunit B2): involved in, IEA; IBA
- Atp6v1e1 (ATPase H+ transporting V1 subunit E1): acts upstream of or within, ISO | involved in, IEA; IBA
- Atp6v1e2 (ATPase H+ transporting V1 subunit E2): acts upstream of or within, ISO | involved in, IEA; IBA
- Bacc1 (BPTF associated chromatin complex component 1): involved in, IBA; ISO
- Hvcn1 (hydrogen voltage-gated channel 1): acts upstream of or within, ISO | involved in, IEA; ISO
- mt-Atp6 (ATP synthase 6, mitochondrial): involved in, ISS; IEA; ISO
- Otop1 (otopetrin 1): involved in, IEA; ISS; IBA; ISO
- Rnasek (ribonuclease K): involved in, IBA; ISO
- Slc11a2 (solute carrier family 11 member 2): acts upstream of or within, ISO
- Slc36a1 (solute carrier family 36 member 1): acts upstream of or within, ISO | involved in, IDA PMID:12598615; IBA
- Slc36a2 (solute carrier family 36 member 2): acts upstream of or within, ISO | involved in, IBA
- Slc36a3 (solute carrier family 36, member 3): involved in, IBA
- Slc4a10 (solute carrier family 4 member 10): acts upstream of or within, ISO
- Slc5a4 (solute carrier family 5 member 4): acts upstream of or within, IDA PMID:22301059; ISO
- Slc7a11 (solute carrier family 7 member 11): involved in, ISO
- Slc9a5 (solute carrier family 9 member A5): involved in, IDA PMID:9933642; IEA
- Slc9a6 (solute carrier family 9 member A6): acts upstream of or within, ISO | involved in, IEA
- Slc9a8 (solute carrier family 9 member A8): involved in, IDA PMID:18209477; IEA; ISO
- Tcirg1 (T-cell immune regulator 1, ATPase H+ transporting V0 subunit A3): involved in, NAS PMID:16621796; IEA; IBA
- Tmem175 (transmembrane protein 175): involved in, ISS; IEA; ISO
- Ucp1 (uncoupling protein 1): involved in, IMP PMID:12479871; IDA PMID:16814247; IMP PMID:20416274; IDA PMID:22952235; 2 more

Genes annotated directly: involved in, IEA (102):
Atp5mc2 Atp5pd Ghitm Atp5mc3 mt-Nd3 LOC120097069 Slc9c2 mt-Co3 Slc25a3 Slc15a4 Clcn7 Slc17a6 Slc25a27 Atp5mc1l1 Slc9a9 mt-Nd6 Slc9a3 Slc9d1 Atp6v1g2 Slc9c1 Slc16a1 Slc15a1 Atp6v1a Slc47a2 Atp6v0d1
Ndufs2 Slc25a14 Atp5mgl3 Sting1 Slc25a12 Slc9a2 Atp6v1c1 Uqcrh Surf1 mt-Co2 Atp6v0d2 Atp6v1h Slc18a2 Atp6v0b Asic5 Atp5me Cox5b mt-Nd4l Atp4a Slc25a4 mt-Atp8 Slc47a1 Atp6v1g1 Slc18a3 Ndufs4
Slc25a5 Ndufb7 Nnt Cox6a2 Atp6v0a1 Slc32a1 Letm1 ENSRNOG00000066253 mt-Nd2 LOC120094262 Atp6v0a2 ENSRNOG00000065235 Slc25a22 Ndufs3 Slc25a18 Ndufv2 Ndufa10 Atp5f1a Cyb5b Atp6v1g3 Ctns Slc11a1 Ucp2 Atp6v0c Cox7a1
Atp5pf Atp6v1c2 Slc9b1 Atp5mg Atp5mc2l1 Slc25a11 Cox5a mt-Co1 Ndufs8 mt-Nd1 Slc15a2 Ndufa10l1 Slc9a7 Ndufv1 Atp6v1f Uqcrfs1 Atp5mc2l2 Slc9a4 Slc25a13 Slc18b1 Cyc1 Atp5pb Ang Slc9b2 Slc18a1
Ndufs1 Atp12a

Genes annotated directly: involved in, IEA; IBA; ISO (4):
Atp6v0e1, Atp6v0e2, Otop2, Otop3

Genes annotated directly: involved in, IEA; ISO (5):
Atp5f1b, Slc46a1, Slc4a11, Slc9a1, Ucp3

Further genes annotated to more specific terms (10):
- Atp1a1 (ATPase Na+/K+ transporting subunit alpha 1)
- Atp6ap1 (ATPase H+ transporting accessory protein 1)
- Atp6ap2 (ATPase H+ transporting accessory protein 2)
- Atp6v1d (ATPase H+ transporting V1 subunit D)
- Clcn3 (Cl-/H+ antiporter 3)
- mt-Cytb (cytochrome b, mitochondrial)
- mt-Nd4 (NADH dehydrogenase 4, mitochondrial)
- mt-Nd5 (NADH dehydrogenase 5, mitochondrial)
- Ndufs7 (NADH:ubiquinone oxidoreductase core subunit S7)
- Slc17a7 (solute carrier family 17 member 7)
